Gene set: HP_ABNORMALITY_OF_THE_VASCULATURE_OF_THE_EYE
Species: Homo sapiens
Database: MSigDB 2026.2.Hs, Human Phenotype Ontology
Description: Abnormality of the vasculature of the eye
Exact source: HP:0008047

Members (455):
AAAS AARS1 ABCA12 ABCA4 ABCC6 ACVRL1 ADA2 ADAM9 AEBP1 AGBL5 AHI1 AHR AIPL1 AIRE ALDH3A2 ALMS1 ALOX12B ALOXE3 ANO10 ANTXR1 AP1B1 AP1G1 APOC2 APOE ARHGEF18
ARL2BP ARL3 ARL6 ARV1 ARVCF ASAH1 ASPRV1 ATF6 ATM ATP2A2 BAZ1B BBS1 BBS2 BBS5 BBS9 BEST1 BLNK BTD BTK BTNL2 BUD23 C4A CA4 CABP4 CACNA1F
CACNA2D4 CAPN5 CARS1 CC2D2A CCDC28B CCM2 CCND1 CCR1 CD19 CD79A CD79B CDHR1 CENPF CERKL CFAP20 CFAP410 CFAP418 CHM CLCC1 CLCNKB CLIP2 CLN3 CLRN1 CNGA1 CNGA3
CNGB1 CNGB3 CNNM4 COL17A1 COL18A1 COL4A1 COL4A3 COL4A4 COL4A5 COL7A1 COMT COQ8B CR2 CRB1 CRX CTC1 CTNNB1 CTSA CYP1B1 CYP27A1 CYP4F22 DARS1 DBR1 DDB2 DGCR2
DGCR6 DGCR8 DHDDS DHX38 DKC1 DLK1 DLST DNAJC30 DNASE1L3 DNMT3A DNMT3B DOT1L DRAM2 DUX4 DUX4L1 EFEMP1 EIF4H ELN EMILIN1 ENG ENPP1 EPAS1 ERAP1 ERCC1 ERCC2
ERCC3 ERCC4 ERCC5 ERCC6 ERCC8 ESAM ESS2 ETHE1 EYS F12 FAM161A FAS FBN1 FDXR FERMT1 FGF10 FGF12 FGFR2 FGFR3 FH FKBP6 FLVCR1 FOXC1 FOXC2 FRG1
FSCN2 FSD1L FUCA1 FZD4 G6PC1 GALC GATA1 GDF2 GGCX GJB2 GJB6 GLA GLB1 GM2A GMPPA GNAQ GNAS GNAT2 GP1BB GPIHBP1 GSN GTF2E2 GTF2H5 GTF2I GTF2IRD1
GTF2IRD2 GUCA1A GUCA1B GUCY2D HARS1 HBB HEXA HEXB HGSNAT HIRA HK1 HKDC1 HLA-A HLA-B HLA-DRB1 HLCS HPD HSD11B2 IARS2 ICOS IDH3A IDH3B IDH3G IFNGR1 IFT140
IFT172 IFT43 IFT88 IGFBP7 IGHM IGLL1 IGSF3 IKBKG IKZF1 IL10 IL12A IL12A-AS1 IL23R IMPDH1 IMPG1 IMPG2 IRF4 IVNS1ABP JMJD1C KAT6A KCNJ13 KIAA1549 KIF1B KIZ KLHL7
KLRC4 KRIT1 LAMB1 LAMB2 LBR LCA5 LCK LIG1 LIMK1 LIPN LOXL1 LPL LRAT LRBA LRP1 LRP5 LRP6 LRRC32 LRRC8A LYN LYZ MAB21L1 MAK MANBA MAPT
MASP1 MAX MBTPS2 MDH2 MEFV MEG3 MERTK METTL27 MFSD8 MKS1 MLXIPL MPLKIP MT-ATP6 MT-CO1 MT-CO3 MT-CYB MT-ND1 MT-ND2 MT-ND4 MT-ND4L MT-ND5 MT-ND6 MTTP MVK MYD88
MYOC NAGA NBN NCF1 NDP NDUFS2 NEK1 NEK2 NEU1 NF1 NIPAL4 NLRP1 NLRP3 NMNAT1 NOD2 NR2E3 NRL NUS1 OFD1 OPN1LW OPN1MW OTX2 PAX1 PAX6 PCARE
PCNA PDCD10 PDE6A PDE6B PDE6C PDE6G PDE6H PEX6 PIK3CA PIK3CD PIK3R1 PITPNM3 PLG POC1B POLH POMGNT1 PRCD PROM1 PRPF3 PRPF31 PRPF4 PRPF6 PRPF8 PRPH2 PSAP
PSMB4 PSMB8 PTCRA PTPN22 RAB28 RAG1 RAG2 RAX2 RBP3 RDH11 RDH12 RDH5 RECQL REEP6 RET RFC2 RGR RHO RIMS1 RLBP1 RNF113A RNF125 RNF168 RNU4-2 RNU6-1
RNU6-2 RNU6-8 RNU6-9 ROM1 RP1 RP1L1 RP2 RP9 RPE65 RPGR RPGRIP1 RREB1 RTL1 RTTN SAG SAMD9 SASH1 SAT1 SAXO6 SCAPER SCN9A SDHA SDHAF2 SDHB SDHC
SDHD SDR9C7 SEC24C SELENOI SEMA4A SERPINC1 SETD2 SETX SHMT2 SLC24A1 SLC25A11 SLC37A4 SLC39A4 SLC6A6 SLC7A14 SMAD4 SMCHD1 SMPD1 SNRNP200 SPATA7 SPI1 SPINK5 SREBF1 SSBP1 STAT4
STN1 STX11 STX16 STX1A SULT2B1 TARS1 TBC1D32 TBK1 TBL2 TBX1 TCF3 TFRC TGFBI TGM1 TKT TLCD3B TLR4 TMEM127 TMEM216 TMEM270 TNFRSF13B TNFRSF13C TNFRSF1A TOPORS TP63
TRAPPC11 TREX1 TRIM44 TRNT1 TSPAN12 TTC8 TTLL5 TUB TULP1 UBAC2 UBAP1L UFD1 UNC119 UROD UROS USB1 USH2A USP45 VHL VPS33A VPS37D WAS WDR19 WT1 XPA
XPC YME1L1 ZFX ZNF408 ZNF513
